3'-nucleotidase activity
Canis lupus familiaris, Gene Ontology annotations

Catalysis of the reaction: a 3'-ribonucleotide + H2O = a ribonucleoside + phosphate.

Identifier: GO:0008254
Synonyms: 3' nucleotidase activity
Parent terms: is a nucleotidase activity
Aspect: molecular function
Evidence codes: IBA biological aspect of ancestor; IEA electronic annotation

Genes annotated directly (2):
- BPNT2 (3'(2'), 5'-bisphosphate nucleotidase 2): enables, IBA; IEA
- NT5C (5', 3'-nucleotidase, cytosolic): enables, IEA
